# Verapamil hydrochloride

Organism: Homo sapiens
Source: DSigDB
Evidence: text mining of abstracts

Genes named with it (56):
- ABCA1 (ATP binding cassette subfamily A member 1): PMID 23015447, 23032069, 20215102, 22487933, 21434880, 24219920
- ABCC2 (ATP binding cassette subfamily C member 2): PMID 21466809, 21605668, 20089784, 20089784, 21319959, 23558944
- ABCC3 (ATP binding cassette subfamily C member 3): PMID 21636258, 23122817, 21964344, 22136805, 22104402, 24285312
- ABCG2 (ATP binding cassette subfamily G member 2 (JR blood group)): PMID 20728430, 23820219, 23945242, 22361742, 21787607, 20150589
- ACE (angiotensin I converting enzyme): PMID 22471392, 20975267, 24147143, 21234720, 20668631, 20653678
- ACOX2 (acyl-CoA oxidase 2): PMID 23600391, 23139604, 21424582, 23435915, 24468189, 23935889
- ACSM3 (acyl-CoA synthetase medium chain family member 3): PMID 20616179, 20705701, 19877802, 24364247, 23852717
- ADCY8 (adenylate cyclase 8): PMID 24140436, 23849429, 20675917, 22951624, 22192668, 24934258
- AGT (angiotensinogen): PMID 20691250, 22777657, 20688122, 24533163, 24979301, 22884451
- ATP1B1 (ATPase Na+/K+ transporting subunit beta 1): PMID 24405813, 19817872, 22429509, 22360349, 22961443, 21439263
- ATP8A2 (ATPase phospholipid transporting 8A2): PMID 21085683, 22585416, 24666564, 22871053, 22360349, 20813428
- AURKB (aurora kinase B): PMID 23015447, 21487415, 22960580, 22206679, 20444914, 24288558
- BANF1P1 (BANF1 pseudogene 1): PMID 23620249, 23845421, 23333829, 23032069, 21930826
- BBS9 (Bardet-Biedl syndrome 9): PMID 21083250, 21837966, 21223635, 24631811, 24976764, 24063198
- BCL2 (BCL2 apoptosis regulator): PMID 21514278, 21336967, 22145750, 24887326, 19962232, 22269388
- CACNA1S (calcium voltage-gated channel subunit alpha1 S): PMID 23980623, 21283021, 21679750, 23515266, 23061602, 24523765
- CASP3 (caspase 3): PMID 22553575, 22919732, 23064327, 22366184, 24586320, 20577594
- CASQ2 (calsequestrin 2): PMID 20807279, 20807279, 23203067, 20620233, 21872879
- CDT1 (chromatin licensing and DNA replication factor 1): PMID 22476967, 24378368, 22257057, 22257057, 24028617, 24028617
- CYGB (cytoglobin): PMID 23453938, 21716273, 20012601, 21775094, 24907555, 19949935
- CYP2B6 (cytochrome P450 family 2 subfamily B member 6): PMID 21080371, 21179487, 19955508, 19650119, 22357286, 21915887
- CYP2C8 (cytochrome P450 family 2 subfamily C member 8): PMID 24074542, 22644980, 20466050, 23835420, 21220411, 21447389
- DDR2 (discoidin domain receptor tyrosine kinase 2): PMID 21132126, 22170850, 24140436, 24956073, 22134420, 22468685
- DECR1 (2,4-dienoyl-CoA reductase 1): PMID 20950631, 19817872, 21798276, 21994127, 23238480
- F9 (coagulation factor IX): PMID 20140637, 22453982, 21945604, 20367591, 21972820
- GCG (glucagon): PMID 21388282, 19249183, 24530120, 23674813, 24506535, 21154353
- GPX1 (glutathione peroxidase 1): PMID 22052237, 23428833, 20832874, 24295715, 24075078, 22903554
- HK1 (hexokinase 1): PMID 23202797, 24499369, 20977453, 21054337, 24459178
- HLP (hyperkeratosis lenticularis perstans): PMID 23751364, 21835977, 21716273, 23805786, 20012601, 23188647
- IL6 (interleukin 6): PMID 24366378, 23064327, 23064327, 21112316, 22933321, 22933321
- INS (insulin): PMID 19249183, 24778327, 21283261, 20923961, 20354917, 23636775
- KNG1 (kininogen 1): PMID 21753226, 20307529, 20653945, 20047363, 21482966, 21586566
- KRIT1 (KRIT1 ankyrin repeat containing): PMID 24228869, 22805805, 20670642, 20416320, 24069359, 24490547
- LDHA (lactate dehydrogenase A): PMID 23064327, 20603165, 22004514, 21525764, 24231527
- MAPK3 (mitogen-activated protein kinase 3): PMID 20215102, 20215102, 23519605, 23519605, 22512090, 24763432
- NFKBIL1 (NFKB inhibitor like 1): PMID 24607436, 24607436, 21969519, 24459178, 24459178, 23129211
- PLCB4 (phospholipase C beta 4): PMID 23046313, 22200631, 24800945, 24800945, 21062675
- PLXNA3 (plexin A3): PMID 21720366, 23045465, 21763326, 23954324, 21183739, 19969333
- PPIG (peptidylprolyl isomerase G): PMID 20595016, 21206135, 21362475, 24498193, 20528625, 21075197
- PR@: PMID 24119104, 21904713, 21592185, 20820108, 22650381
- PRDX2 (peroxiredoxin 2): PMID 22314527, 23070745, 23518455, 22956306, 22751323, 23384738
- PRRT2 (proline rich transmembrane protein 2): PMID 21756913, 21441943, 20706630, 24362330, 19823932, 22951624
- RHO (rhodopsin): PMID 22035231, 23179781, 22553575, 21638281, 20859661, 20595378
- ROS1 (ROS proto-oncogene 1, receptor tyrosine kinase): PMID 24577794, 21530285, 20347319, 20487633, 23229154, 21798276
- RYR1 (ryanodine receptor 1): PMID 23417043, 22673935, 21421826, 21292648, 20807279, 20807279
- SCD (stearoyl-CoA desaturase): PMID 22496295, 24421072, 21130890, 20798527, 19188051
- SLC22A1 (solute carrier family 22 member 1): PMID 23835420, 20567254, 20567254, 20814152, 24688079, 24688079
- SLC22A2 (solute carrier family 22 member 2): PMID 23280813, 20208395, 22913740, 23050869, 24257040, 24459178
- SLC22A3 (solute carrier family 22 member 3): PMID 22361742, 23835420, 21697722, 21697722, 21697722, 23050869
- SLC25A20 (solute carrier family 25 member 20): PMID 22645976, 20450564, 23035584, 22919732, 20445738, 23303301
- SPARC (secreted protein acidic and cysteine rich): PMID 22366184, 21177472, 20299403, 24763432, 23935889
- TNF (tumor necrosis factor): PMID 20420214, 21038670, 21038670, 24177287, 21104926, 20118567
- TP53 (tumor protein p53): PMID 23353700, 23353700, 24948812, 22269388, 20047843
- TRAPPC9 (trafficking protein particle complex subunit 9): PMID 24927684, 24176676, 24973705, 20675917, 23671512
- TYRP1 (tyrosinase related protein 1): PMID 22578132, 22578132, 24295715, 20533864, 19725917
- WLS (Wnt ligand secretion mediator): PMID 20150589, 24199578, 20947180, 24596624, 23920331, 24811006
